Organism: Homo sapiens
Source: Harmonizome dataset HPO Gene-Disease Associations
Set type: phenotype
Association: gene-phenotype associations by mapping disease genes to disease phenotypes
Measurement: association by data aggregation

Genes (1):
SACS

Gene set: swan neck-like deformities of the fingers
A swan neck deformity describes a finger with a hyperextended PIP joint and a flexed DIP joint. The most common cause for a swan neck-like deformity is a disruption of the end of the extensor tendon. Conditions that loosen the PIP joint and allow it to hyperextend, for example conditions that weaken the volar plate, can produce a swan neck deformity of the finger. One example is rheumatoid arthritis. Another cause are conditions that tighten up the small (intrinsic) muscles of the hand and fingers, for example hand trauma or nerve disorders, such as cerebral palsy, Parkinson's disease, or stroke. (Human Phenotype Ontology, HP_0006150)
Link: http://compbio.charite.de/hpoweb/showterm?id=HP:0006150
